# core TFIIH complex portion of holo TFIIH complex

Organism: Sus scrofa
Source: Gene Ontology annotations
Aspect: cellular component
Evidence codes: IBA biological aspect of ancestor; IEA electronic annotation

The core TFIIH complex when it is part of the general transcription factor TFIIH.

Genes annotated directly (3):
- GTF2H2C (GTF2H2 family member C): part of, IBA
- GTF2H4 (general transcription factor IIH subunit 4): part of, IEA
- GTF2H3 (general transcription factor IIH subunit 3): part of, IEA

Identifier: GO:0000438
Synonyms: SSL2-core TFIIH complex portion of holo TFIIH complex
Parent terms: is a transcription factor TFIIH core complex; part of transcription factor TFIIH holo complex
